Cerebroretinal Microangiopathy with Calcifications and Cysts 2
Homo sapiens, Rat Genome Database disease ontology annotations

An autosomal recessive multisystem disorder characterized by premature aging, pancytopenia, hypocellular bone marrow, osteopenia, liver fibrosis, and vascular telangiectasia resulting in gastrointestinal bleeding. (OMIM)

Identifier: DOID:9005983
Synonyms: CRMCC2; STN1-RELATED CONDITION
Parent terms: is a Cerebroretinal Microangiopathy with Calcifications and Cysts
Evidence codes: IAGP association of genotype and phenotype

Genes annotated directly (1):
- STN1 (STN1 subunit of CST complex): IAGP from ClinVar; IAGP from OMIM; IAGP from ClinVar PMID:25741868; 2 more
